Organism: Homo sapiens
Source: Harmonizome dataset DISEASES Text-mining Gene-Disease Association Evidence Scores
Set type: disease
Association: gene-disease associations from automated text-mining of biomedical literature
Measurement: association by text-mining

Genes (30):
NXPH4 SLC71A1 SHF EPRS1 CALM3 CALM2 CALM1 DOCK8 KRT16 PARK7 RPS19 SUMF2 OR4F29 CD99 ABO PMEL LYZ KRT14 FLNA KRT8 FUS CAT CBS INS ALPG
ALPP ALPL CABIN1 CRP F2

Gene list: otitis externa
An external ear disease that involves inflammation of the outer ear and ear canal. It can be caused by active bacterial or fungal infection. (Human Disease Ontology, DOID_9463)
